# ZNF398 (zinc finger protein 398)

Organism: Homo sapiens
Source: ChEA3 tissue library, skin
Content: genes co-expressed with the factor in samples of this tissue

Co-expressed genes (300):
CECR2, LIN28A, TRIM71, DNMT3B, SALL4, BEND4, CRIPTO, RP5-1155K23.4, BNIP3P9, ACVR2B, USP44, CRYGEP, LIN28B, N4BP3, FZD5, L1TD1, FAM169A, SEPHS1, RIMS4, CRIP3, JARID2, KLKB1, ARID3B, STRBP, TUNAR,
GRID2, NR6A1, CTD-2561J22.2, AC124312.1, ZNF589, UNC5D, SEMA6A, CD24, TET1, VRTN, VASH2, MDN1, KDM5B, RAB15, ADD2, OGDHL, USP9X, SNRPN, RP11-554D14.2, ANKRD18CP, KIF1A, ZIC3, SYT6, ZFP42, JADE1,
PRDM14, KLHDC7A, MSH2, PHC1, ZDHHC19, IGF2BP1, PIM2, NMRK2, PDE9A, RASL11B, SINHCAF, SCN4A, RP11-168P6.2, ZIC5, CAMKV, CBS, TAFA4, KCNG3, CHD8, AASS, RCC2, ZNF525, NLN, TERF1, KDM6A,
PRKCQ, CALB1, KDM1A, PDZD4, PRM1, ABCB10P1, RCOR2, EPHA1, RAB17, PHC1P1, PROKR1, RAB11FIP4, RP11-240B13.2, LIG3, UGP2, CACNA1I, KIF5C, ZNF732, MSH6, USP28, LARP7, YBX2, OTX2, DPPA4, SALL2,
BNIP3P22, HTR7, PLA2G3, TSPAN33, C16orf96, C13orf42, H1-3, RP11-277E18.2, CBX2, PODXL, VWDE, SYT1, GDF3, GABRA5, HLA-DPB2, WNK3, ANOS1, ZNF462, LL0XNC01-16G2.1, POLR3G, GALNT17, GABRB3, ZSCAN10, IGSF21, NFE2L3,
OR3A2, AFG3L2, SLC7A3, CNTNAP2, NNAT, ANKRD24, GLDC, FGFR4, SNAI3, LEFTY1, CHST4, GRPR, ALPK3, RP11-255A11.4, CENPVL1, RP11-141O19.1, KLHL23, H1-6, FAM220CP, KIRREL2, H2BC9, PRSS44P, ADCY2, CNMD, NAP1L3,
NANOG, RP1-302G2.5, ZNF92, TUBB2B, MSANTD3-TMEFF1, CGNL1, FNBP1L, KCNK5, CNOT1, JPH3, IGF2BP3, IL17RD, ARHGAP19, FRAT2, SUPT20HL2, BEND3, NUP205, DGKK, ZIC2, JMJD1C, NIPSNAP1, RIMS3, DPEP3, SMARCC1, PLAAT5,
AIF1L, CCDC92B, FAM131B, NODAL, PIPOX, LEFTY2, ZNF121, MSX2P1, H2BC14, UNC13A, PHF21B, LRRC3B, TRIM24, TNNI3, ZMYM3, MYCLP1, PCDHAC1, DPPA2, PCDHA11, ZNF551, GTPBP1, CRYGB, ZDHHC22, STK26, DUSP16,
RP11-520B13.8, ZNF204P, LRFN2, NSD1, RP5-862P8.2, PSIP1, ADGRL1, APELA, TTC9, IQGAP2, NANOGP8, NKX1-2, FRAS1, ENHO, VSNL1, ADCY5, NLGN4X, GABRQ, PRSS46P, GHRHR, KNOP1, PRSS50, ADCY8, HSPA4, TMEM178B,
ZNF496, PIK3C2A, CHST8, PROKR2, ITLN2, NUDT10, MFSD6L, CACNG5, TDRP, SMPDL3B, ANAPC1, RPL39L, RP11-114H24.2, GOLGA6D, CALCR, NANOGP2, H2BC10, GLS2, NKAIN1, LHFPL4, SLC2A3, H3C11, KIF26A, DPYSL3, N4BP2,
RP11-478C1.8, DOCK3, CLDN6, ZNF678, MMP24, RP11-420K14.3, PCDH1, LAPTM4B, RP11-256K9.1, BUB1B, PROM1, AC027612.4, NALF2, CER1, RNF2P1, CEBPZ, ACACA, H1-5, MTRNR2L11, CELSR3, RP11-524C21.1, ZNF93, GAL3ST3, H2AC7, RBM12,
ZNF695, TEX15, RP11-667M19.9, SCG3, AC104131.1, ALPL, TRIM28, MCRIP2P1, TTLL4, CGN, AMER1, ORC1, PIEZO1P1, EPB41, AGTPBP1, ENTREP2, CXADR, REPS1, KLRG2, PRR14L, CRMP1, PNMA3, H2BC5, LA16C-349E11.1, PTPN5
